Set: Desmoplastic Small Round Cell Tumor
Species: Homo sapiens
Database: Harmonizome dataset DisGeNET Gene-Disease Associations
Description: Desmoplastic small round cell tumor (DSRCT) is an aggressive soft tissue cancer that typically arises in serous lined surfaces of the abdominal or pelvic peritoneum, and spreads to the omentum, lymph nodes and hematogenously disseminates especially to the liver. Extraserous primary location has been reported in exceptional cases. (Orphanet Rare Disease Ontology, Orphanet_83469)
Link: https://www.disgenet.org/browser/0/1/0/C0281508
Set type: disease
Association: gene-disease associations curated from genetic association studies
Measurement: genetic association by data aggregation from genome-wide association and other genetic association studies

Genes (41):
- BCOR (BCL6 corepressor)
- CCN2 (cellular communication network factor 2)
- CCNB3 (cyclin B3)
- CD6 (CD6 molecule)
- CD99 (CD99 molecule (Xg blood group))
- CIC (capicua transcriptional repressor)
- DES (desmin)
- DUX4 (double homeobox 4)
- ERG (ETS transcription factor ERG)
- ETV1 (ETS variant transcription factor 1)
- ETV4 (ETS variant transcription factor 4)
- EWSR1 (EWS RNA binding protein 1)
- FLI1 (Fli-1 proto-oncogene, ETS transcription factor)
- FLII (FLII actin remodeling protein)
- FOXO1 (forkhead box O1)
- FUS (FUS DNA/RNA binding protein)
- GNA12 (G protein subunit alpha 12)
- GRN (granulin precursor)
- IGF1R (insulin like growth factor 1 receptor)
- IL15 (interleukin 15)
- IL2 (interleukin 2)
- MUC16 (mucin 16, cell surface associated)
- NES (nestin)
- NFATC2 (nuclear factor of activated T cells 2)
- NKX2-2 (NK2 homeobox 2)
- PATZ1 (POZ/BTB and AT hook containing zinc finger 1)
- PAX3 (paired box 3)
- PAX7 (paired box 7)
- PDGFA (platelet derived growth factor subunit A)
- SLC29A4 (solute carrier family 29 member 4)
- SMARCB1 (SWI/SNF related BAF chromatin remodeling complex subunit B1)
- SS18 (SS18 subunit of BAF chromatin remodeling complex)
- SSX1 (SSX family member 1)
- SSX2 (SSX family member 2)
- SSX2B (SSX family member 2B)
- SYT1 (synaptotagmin 1)
- TNFRSF10A (TNF receptor superfamily member 10a)
- TNFSF10 (TNF superfamily member 10)
- TSPAN7 (tetraspanin 7)
- TWIST1 (twist family bHLH transcription factor 1)
- WT1 (WT1 transcription factor)
